Organism: Saccharomyces cerevisiae S288C
Source: Saccharomyces Genome Database phenotype annotations

Genes whose perturbation gives this phenotype (10):
- MSO1 (Mso1p): null, classical genetics, viability increased relative to wt after treatment with H2O2 PMID:30670610
- OCA1 (putative tyrosine protein phosphatase OCA1): null, classical genetics, viability increased relative to wt after treatment with H2O2 PMID:30670610
- SPO1 (putative carboxylic ester hydrolase): null, classical genetics, viability increased relative to wt after treatment with H2O2 PMID:30670610
- ARF1 (Arf family GTPase ARF1): null, classical genetics, viability increased relative to wt after treatment with H2O2 PMID:30670610
- ATG21 (Atg21p): null, classical genetics, viability increased relative to wt after treatment with H2O2 PMID:30670610
- TMA19 (Tma19p): null, classical genetics, viability increased relative to wt after treatment with H2O2 PMID:30670610
- RHO5 (Rho family GTPase RHO5): null, classical genetics, ~ 50% increase in survival relative to wt after treatment with hydrogen peroxide PMID:18216266; null, classical genetics, viability (CFU) increased from 30% (wt) to 80% (null) in cells treated with H2O2 PMID:30670610
- YLR001C (uncharacterized protein): null, classical genetics, viability increased relative to wt after treatment with H2O2 PMID:30670610
- RPL8A (60S ribosomal protein eL8 RPL8A): null, classical genetics, viability increased relative to wt after treatment with H2O2 PMID:30670610
- PEP4 (proteinase A): overexpression, classical genetics, protects cells from hydrogen peroxide-induced cell death; overexpression of the Pep4p propeptide is  PMID:21593793

Phenotype: cell death: decreased (hydrogen peroxide)
Parent terms: is a cell death: decreased
